Organism: Homo sapiens
Source: Harmonizome dataset GeneSigDB Published Gene Signatures
Set type: PubMedID
Association: gene-PubMedID associations by PubMedID of publication reporting gene signature
Measurement: association by data aggregation

Genes (50):
A2M, ABCB7, ACTG2, ACVR2A, CDH11, CTNNB1, CTSH, CYP2D7, DAG1, DDX3X, DNMT3A, DYRK2, EDNRB, ELK3, ENG, FCMR, FGFR2, FOSL2, GALNT1, GATAD1, GNB2, GPER1, HUWE1, IL18, ITGA7,
MAL, MFSD11, MTSS1, NRP2, PIK3CD, RAB1A, RAB6A, RUNX2, SHC1, SLC25A4, SLC25A5, SLC35B1, SORL1, SPIB, SPP1, SRSF7, TAF1, TCN2, THBS1, TUBA4A, UBA1, UBE3A, USP9X, WIF1, ZC3H14

Gene list: 16533764-Table1
Study: PMID:16533764
Link: http://genesigdb.org/genesigdb/signaturedetail.jsp?signatureId=16533764-Table1
